CEACAM6 (Homo sapiens): relations recorded in curated interaction databases

CEACAM6 interacts with APP (BioGRID) [PMID 21832049]; ASPG (IntAct/BioGRID) [PMID 32296183]; CARTPT (IntAct/BioGRID) [PMID 21982860]; CEACAM1 (IntAct/BioGRID/HPRD) [PMID 8018919, 21982860]; CEACAM5 (IntAct/BioGRID) [PMID 21982860]; CEACAM7 (IntAct/BioGRID) [PMID 21982860]; CEACAM8 (IntAct/BioGRID/HPRD) [PMID 11095950, 21982860, 26483485]; CIB1 (IntAct/BioGRID) [PMID 32296183]; CSTF2 (IntAct/BioGRID) [PMID 32296183]; ESR2 (BioGRID) [PMID 29509190]; EXOC3L1 (IntAct/BioGRID) [PMID 32296183]; FOXH1 (IntAct/BioGRID) [PMID 32296183]; GCM2 (IntAct/BioGRID) [PMID 32296183]; GPANK1 (IntAct/BioGRID) [PMID 32296183]; HGS (IntAct/BioGRID) [PMID 32296183]; HPCAL4 (IntAct/BioGRID) [PMID 32296183]; KANK2 (IntAct/BioGRID) [PMID 32296183]; MSS51 (IntAct/BioGRID) [PMID 32296183]; MYOZ1 (IntAct/BioGRID) [PMID 32296183]; PITX1 (IntAct/BioGRID) [PMID 32296183]; POM121 (IntAct/BioGRID) [PMID 32296183]; POM121C (BioGRID) [PMID 32296183]; QRICH1 (IntAct/BioGRID) [PMID 32296183]; RHOXF2 (IntAct/BioGRID) [PMID 32296183]; SHC3 (IntAct/BioGRID) [PMID 32296183].
CEACAM6 interacts with SMARCD1 (IntAct/BioGRID) [PMID 32296183]; TLX3 (IntAct/BioGRID) [PMID 32296183]; TNXB (IntAct/BioGRID) [PMID 32296183]; UBQLN2 (IntAct/BioGRID) [PMID 32296183]; VENTX (IntAct/BioGRID) [PMID 32296183]; VEZF1 (IntAct/BioGRID) [PMID 32296183]; WWOX (IntAct/BioGRID) [PMID 32296183]; ZMYND19 (IntAct/BioGRID) [PMID 32296183]; ZNF76 (IntAct/BioGRID) [PMID 32296183].